Organism: Xenopus laevis
Source: Alliance of Genome Resources disease annotations
Evidence codes: IEA electronic annotation

Associated genes (2):
- il4r.L (interleukin 4 receptor L homeolog): implicated via orthology, IEA based on IL4R (Hsa)
- il4r.S (interleukin 4 receptor S homeolog): implicated via orthology, IEA based on IL4R (Hsa)

Disease: renal tuberculosis
An urogenital tuberculosis that results in formation of granulomas located in kidney.
Identifier: DOID:9733
Synonyms: Renal Tuberculoses; tuberculosis of kidney
Parent terms: is a urogenital tuberculosis; is a kidney disease
